# U2 snRNA (adenine-N6)-methyltransferase activity

Organism: Drosophila melanogaster
Source: Gene Ontology annotations
Aspect: molecular function
Evidence codes: IDA direct assay

Catalysis of the reaction: a adenosine in U2 snRNA + S-adenosyl-L-methionine = an N6-methyl-adenosine in U2 snRNA + S-adenosyl-L-homocysteine + H+.

Genes annotated directly (1):
- Mettl4 (Methyltransferase like 4): enables, IDA PMID:32637152

Identifier: GO:0106348
Synonyms: U2 snRNA adenosine m6 methyltransferase activity; U2 snRNA adenosine N6 methyltransferase activity
Parent terms: is a snRNA methyltransferase activity
